Therapeutic Target Database, successful target

Drugs by highest clinical status
Approved: Porfimer Sodium (modulator)
Investigative: Alpha-D-Mannose (inhibitor)

Function: In order to be internalized, the receptor-ligand complexes must first cluster into clathrin-coated pits. Binds LDL, the major cholesterol-carrying lipoprotein of plasma, and transports it into cells by endocytosis.
Class: Low density lipoprotein receptor
Synonyms: LDL receptor
Gene: LDLR
Target: Low-density lipoprotein receptor (LDL-R)
